Relations of Homo sapiens ANPEP in MSigDB transcription factor motif sets, through Pathway Commons

ANPEP has its expression controlled by ESRRA; HNF1A; HNF4A.